negative regulation of RNA biosynthetic process
Rattus norvegicus, Gene Ontology annotations

Any process that stops, prevents or reduces the frequency, rate or extent of RNA biosynthetic process.

Identifier: GO:1902679
Synonyms: down regulation of RNA anabolism; down regulation of RNA biosynthesis; down regulation of RNA biosynthetic process; down regulation of RNA formation; down regulation of RNA synthesis; down-regulation of RNA anabolism
Parent terms: is a negative regulation of macromolecule biosynthetic process; is a negative regulation of RNA metabolic process; is a regulation of RNA biosynthetic process
Regulates: negatively regulates RNA biosynthetic process
Child terms with annotated genes: negative regulation of single stranded viral RNA replication via double stranded DNA intermediate (6); negative regulation of DNA-templated transcription (1339)
Aspect: biological process
Further genes annotated only to more specific terms: 1340
Evidence codes: IEA electronic annotation; IMP mutant phenotype

Genes annotated directly (2):
- Inpp5k (inositol polyphosphate-5-phosphatase K): involved in, IEA
- Rgn (regucalcin): involved in, IMP PMID:12397604
